Relations of Homo sapiens SNHG1 in curated interaction databases, through Pathway Commons

SNHG1 interacts with DNMT1 (BioGRID) [PMID 37052262]; DNMT3B (BioGRID) [PMID 37052262]; MOV10 (BioGRID) [PMID 22658674]; NXF1 (BioGRID) [PMID 22658674]; RIGI (BioGRID) [PMID 32513696]; TRIM25 (BioGRID) [PMID 29117863]; XRN1 (BioGRID) [PMID 15231747].